Relations of Homo sapiens COPS4 in curated interaction databases, through Pathway Commons

COPS4 interacts with ABRAXAS2 (IntAct) [PMID 19214193]; AHCY (IntAct) [PMID 28877994]; AMBRA1 (BioGRID) [PMID 30166453]; ANKRD39 (BioGRID) [PMID 33961781]; AP5S1 (BioGRID) [PMID 33961781]; APBB3 (IntAct/BioGRID) [PMID 28514442, 33961781]; ARF6 (IntAct) [PMID 17353931]; ASB6 (BioGRID) [PMID 33961781]; ATP5F1A (BioGRID) [PMID 35831314]; BABAM1 (IntAct) [PMID 19214193]; BAG3 (BioGRID) [PMID 23824909]; BAP1 (BioGRID) [PMID 35446349]; BASP1 (BioGRID) [PMID 35831314]; BIRC3 (BioGRID) [PMID 30948266]; BRD4 (BioGRID) [PMID 35987950]; BRME1 (IntAct/BioGRID/HPRD) [PMID 16189514]; BTBD1 (IntAct/BioGRID) [PMID 19295130, 28514442, 33961781]; BTBD2 (BioGRID) [PMID 19295130, 33961781]; BTRC (IntAct/BioGRID) [PMID 19615732]; CAST (BioGRID) [PMID 22863883]; CCDC85B (IntAct/BioGRID/HPRD) [PMID 16189514]; CEP43 (IntAct/BioGRID) [PMID 26638075]; CFTR (IntAct) [PMID 26618866, 36012204]; COP1 (BioGRID) [PMID 19295130]; COPS2 (BIND/IntAct/DIP/BioGRID/HPRD) [PMID 9535219, 11285227, 11337588, 12615944, 16045761, 19214193 and 15 more].
COPS4 interacts with COPS3 (BIND/IntAct/DIP/BioGRID/HPRD) [PMID 9535219, 11285227, 11337588, 12615944, 16036220, 19214193 and 13 more]; COPS5 (IntAct/DIP/BioGRID/HPRD) [PMID 9535219, 11285227, 11337588, 16624822, 18850735, 19214193 and 17 more]; COPS6 (BIND/IntAct/DIP/BioGRID/HPRD) [PMID 9535219, 11285227, 11337588, 12615944, 19141280, 19214193 and 18 more]; COPS7A (BIND/IntAct/DIP/BioGRID/HPRD) [PMID 9535219, 11285227, 11337588, 12615944, 17403899, 19141280 and 12 more]; COPS7B (IntAct/DIP/BioGRID) [PMID 19295130, 20399188, 22863883, 22939629, 26344197, 27173435 and 5 more]; COPS8 (BIND/IntAct/DIP/BioGRID/HPRD) [PMID 9535219, 9707402, 11285227, 11337588, 12615944, 19214193 and 13 more]; COPS9 (BioGRID) [PMID 33961781]; CRBN (IntAct/DIP/BioGRID) [PMID 19295130, 24292625, 27029275]; CSNK2A1 (BioGRID) [PMID 24725084]; CTTN (IntAct) [PMID 28877994]; CUL1 (IntAct/DIP/BioGRID) [PMID 16036220, 19295130, 21145461, 23314863, 29103612]; CUL2 (IntAct/BioGRID) [PMID 19295130, 21145461]; CUL3 (IntAct/DIP/BioGRID) [PMID 19295130, 21145461, 27029275, 28514442, 33961781, 34878901 and 1 more]; CUL4A (IntAct/DIP/BioGRID/HPRD) [PMID 11337588, 16964240, 17079684, 18606781, 19295130, 21145461 and 3 more]; CUL4B (IntAct/BioGRID) [PMID 19295130, 21145461, 23238014, 24292684, 24981860, 26496610 and 3 more]; CUL5 (IntAct/BioGRID/HPRD) [PMID 11337588, 21145461, 31253590]; DCAF1 (BioGRID) [PMID 18606781, 19295130, 33355139, 35831314]; DCAF11 (IntAct/BioGRID) [PMID 19295130, 28514442, 33961781, 37689310]; DCAF4 (IntAct/BioGRID) [PMID 28514442, 33961781]; DCAF4L2 (BioGRID) [PMID 27158335]; DCAF8 (BioGRID) [PMID 22863883]; DCUN1D1 (IntAct/BioGRID) [PMID 21145461]; DDA1 (BioGRID) [PMID 19295130]; DDB1 (IntAct/DIP/BioGRID) [PMID 16949367, 16964240, 19214193, 19295130, 22767593, 23314863 and 3 more]; DDB2 (IntAct/BioGRID) [PMID 12732143, 16260596, 19295130, 26186194, 26496610, 28514442 and 2 more].
COPS4 interacts with DDX39A (BioGRID) [PMID 32393512]; DENR (IntAct/BioGRID) [PMID 28514442, 33961781]; DET1 (IntAct/BioGRID) [PMID 28514442, 33961781]; DLD (IntAct/BioGRID) [PMID 29128334]; DNAJB3 (BioGRID) [PMID 33957083]; DOCK7 (BioGRID) [PMID 35831314]; DPF2 (BioGRID) [PMID 28533407]; DSCR9 (IntAct) [PMID 35914814]; DTL (BioGRID) [PMID 16861906, 19295130, 21628527]; DYNLL1 (BioGRID) [PMID 35831314]; EGFR (BioGRID) [PMID 32904620]; EIF3M (BioGRID) [PMID 26344197]; ELOB (BioGRID) [PMID 19295130, 31253590]; ELOC (BioGRID) [PMID 19295130]; ENAH (BioGRID) [PMID 22863883]; EP300 (BioGRID) [PMID 33742100]; EPB41L1 (BioGRID) [PMID 22863883]; EPB41L2 (BioGRID) [PMID 22863883, 35831314]; EPS8 (DIP) [PMID 23314863]; ERCC6 (BioGRID) [PMID 22032989, 26030138]; ERCC8 (BioGRID) [PMID 12732143, 19295130, 29531219, 34581821]; FBXO17 (IntAct/BioGRID) [PMID 19295130, 26186194, 28514442, 33961781]; FBXO32 (BioGRID) [PMID 33462405]; FBXO42 (BioGRID) [PMID 36129980]; FBXO6 (BioGRID) [PMID 22268729].
COPS4 interacts with FBXO7 (IntAct/BioGRID) [PMID 28514442, 33961781]; FBXW4 (BioGRID) [PMID 23658844]; FBXW5 (IntAct/DIP) [PMID 23314863]; FEM1B (BioGRID) [PMID 19295130]; FOS (IntAct/BioGRID) [PMID 20195357]; GPS1 (BIND/IntAct/DIP/BioGRID/HPRD) [PMID 9535219, 11114242, 11285227, 11337588, 12615944, 19295130 and 11 more]; GRB2 (BioGRID) [PMID 35831314]; GRK5 (BioGRID) [PMID 22952844]; GUCY1A1 (BioGRID) [PMID 24725084]; HEMGN (BioGRID) [PMID 24740910]; HSP90AB1 (BioGRID) [PMID 22863883, 35831314]; HSPA5 (BioGRID) [PMID 35831314]; HSPA6 (BioGRID) [PMID 35831314]; HUNK (IntAct) [PMID 35914814]; HUWE1 (IntAct/BioGRID) [PMID 19214193, 35831314]; IBTK (BioGRID) [PMID 25882842]; IKBKB (BioGRID) [PMID 19656241]; IL1RN (BioGRID) [PMID 15749898]; IRF5 (BioGRID) [PMID 29339435]; IRF8 (IntAct/BioGRID) [PMID 21903422]; JUN (IntAct) [PMID 25609649]; KBTBD4 (BioGRID) [PMID 33417871, 35379950]; KIF21A (BioGRID) [PMID 35831314]; KIFBP (BioGRID) [PMID 35831314]; KLHL10 (IntAct/BioGRID) [PMID 28514442, 33961781].
COPS4 interacts with KLHL12 (IntAct) [PMID 30190310]; KLHL13 (IntAct/BioGRID) [PMID 19615732, 21145461]; KLHL18 (BioGRID) [PMID 19295130]; KLHL42 (BioGRID) [PMID 19295130]; KPNA2 (BioGRID) [PMID 22863883]; KRT19 (IntAct/BioGRID) [PMID 26871637]; LCOR (IntAct) [PMID 35914814]; LRR1 (BioGRID) [PMID 19295130]; LRRC14 (BioGRID) [PMID 19295130]; LRRK2 (IntAct) [PMID 31046837]; MAFB (BioGRID) [PMID 31822558]; MAPT (IntAct) [PMID 26269332, 35063084]; MBIP (IntAct/BioGRID/HPRD) [PMID 16189514]; MOB3C (BioGRID) [PMID 37536630]; MOV10 (BioGRID) [PMID 22658674]; MYH9 (BioGRID) [PMID 35831314]; NAA40 (BioGRID) [PMID 33916271]; NAPA (IntAct) [PMID 28877994]; NAPG (IntAct) [PMID 28877994]; NCKIPSD (BioGRID) [PMID 35831314]; NEDD8 (IntAct/DIP/BioGRID) [PMID 16503656, 21145461, 27029275]; NHERF2 (BioGRID) [PMID 33961781]; NT5C2 (BioGRID) [PMID 35831314]; NTRK1 (BioGRID) [PMID 25921289]; NUP58 (IntAct) [PMID 32814053].
COPS4 interacts with NXF1 (BioGRID) [PMID 22658674]; PAAF1 (IntAct) [PMID 19214193]; PCDHB12 (IntAct/BioGRID) [PMID 32296183]; PEX14 (IntAct/BioGRID) [PMID 32296183]; PHGDH (IntAct) [PMID 28877994]; PHIP (BioGRID) [PMID 29089422]; PLCG1 (BioGRID) [PMID 35831314]; PLEKHA4 (BioGRID) [PMID 31091453]; PLEKHA7 (IntAct) [PMID 28877994]; POLR2A (BioGRID) [PMID 35831314]; PPP1R12A (BioGRID) [PMID 35831314]; PPP1R9B (BioGRID) [PMID 35831314]; PRKN (BioGRID) [PMID 35256949, 35987950]; PRMT5 (BioGRID) [PMID 22863883]; PRNP (IntAct/BioGRID) [PMID 29791485]; PRPF8 (BioGRID) [PMID 35831314]; PSMA7 (IntAct) [PMID 19214193]; PSMC1 (IntAct) [PMID 19214193]; PSMC2 (IntAct) [PMID 19214193]; PSMC3 (IntAct) [PMID 19214193]; PSMC4 (IntAct) [PMID 19214193]; PSMC5 (IntAct) [PMID 19214193]; PSMD1 (IntAct) [PMID 19214193]; PSMD10 (IntAct) [PMID 19214193]; PSMD11 (IntAct) [PMID 19214193].
COPS4 interacts with PSMD12 (IntAct) [PMID 19214193]; PSMD14 (IntAct) [PMID 19214193]; PSMD2 (IntAct) [PMID 19214193]; PSMD3 (IntAct) [PMID 19214193]; PSMD5 (IntAct) [PMID 19214193]; PSMD6 (IntAct) [PMID 19214193]; PSMD7 (IntAct) [PMID 19214193]; PTPN14 (BioGRID) [PMID 22948661, 27432908]; RALY (BioGRID) [PMID 35831314]; RBM39 (BioGRID) [PMID 35831314]; RBX1 (IntAct/DIP/BioGRID) [PMID 19295130, 27029275, 30349055, 31444342, 35831314]; RCBTB2 (IntAct/BioGRID/HPRD) [PMID 16189514]; RECQL4 (BioGRID) [PMID 29229926]; RHOBTB1 (BioGRID) [PMID 31871319]; RHOBTB2 (BioGRID) [PMID 31871319]; RHOG (IntAct) [PMID 33513601]; RIN3 (IntAct/BioGRID) [PMID 32552912]; RNF20 (IntAct) [PMID 19214193]; RPN1 (IntAct) [PMID 28877994]; RPRD1B (IntAct) [PMID 28877994]; RPS27A (DIP) [PMID 23314863]; RPSA (IntAct) [PMID 28877994]; RRBP1 (IntAct) [PMID 28877994]; RSPRY1 (IntAct) [PMID 28877994]; SAFB (IntAct) [PMID 28877994].
COPS4 interacts with SDC4 (IntAct) [PMID 28877994]; SEC13 (IntAct) [PMID 28877994]; SEC23A (IntAct) [PMID 28877994]; SEC23B (IntAct) [PMID 28877994]; SEC24C (IntAct) [PMID 28877994]; SEH1L (IntAct) [PMID 28877994]; SEMA7A (IntAct) [PMID 28877994]; SEPHS1 (IntAct) [PMID 28877994]; SEPTIN2 (IntAct) [PMID 28877994]; SEPTIN7 (IntAct) [PMID 28877994]; SERPINH1 (IntAct) [PMID 28877994]; SET (IntAct) [PMID 28877994]; SETD1A (IntAct) [PMID 28877994]; SF1 (IntAct) [PMID 28877994]; SFPQ (IntAct) [PMID 28877994]; SGF29 (IntAct) [PMID 28877994]; SGTA (IntAct) [PMID 28877994]; SH3GL1 (IntAct) [PMID 28877994]; SH3KBP1 (IntAct) [PMID 28877994]; SHKBP1 (IntAct) [PMID 28877994]; SHLD2 (BioGRID) [PMID 30154076]; SIPA1L3 (IntAct) [PMID 28877994]; SIRT7 (BioGRID) [PMID 28886238]; SKP1 (BioGRID) [PMID 19295130]; SLBP (IntAct) [PMID 28877994].
COPS4 interacts with SMN1 (IntAct) [PMID 28877994]; SMN2 (IntAct) [PMID 28877994]; SMTN (IntAct) [PMID 28877994]; SNAPIN (BioGRID) [PMID 21102408]; SNRNP40 (BioGRID) [PMID 35831314]; SNRNP70 (IntAct) [PMID 28877994]; SNW1 (IntAct) [PMID 28877994]; SNX9 (IntAct) [PMID 28877994]; SORBS1 (IntAct) [PMID 28877994]; SORBS2 (IntAct) [PMID 28877994]; SPG11 (IntAct); SPINT1 (IntAct) [PMID 28877994]; SPOP (IntAct/DIP) [PMID 27029275]; SPTAN1 (IntAct) [PMID 28877994]; SPTBN1 (IntAct) [PMID 28877994]; SQSTM1 (IntAct) [PMID 28877994]; SRC (IntAct) [PMID 28877994]; SRRM2 (IntAct) [PMID 28877994]; SRRT (IntAct) [PMID 28877994]; SSR1 (IntAct) [PMID 28877994]; STIP1 (BioGRID) [PMID 22863883]; STK11 (IntAct/BioGRID) [PMID 25852190, 32707033, 34591612]; STOML2 (IntAct) [PMID 28877994]; STON2 (IntAct/BioGRID) [PMID 21102408, 28877994]; SYCE3 (BioGRID) [PMID 33961781].
COPS4 interacts with SYT1 (IntAct) [PMID 21102408]; SYT2 (BioGRID) [PMID 33961781]; TAF7 (BioGRID) [PMID 35831314]; TGOLN2 (BioGRID) [PMID 35696571]; TIFAB (IntAct) [PMID 32101751]; TOLLIP (BioGRID) [PMID 33545068]; TOR1A (IntAct/BioGRID) [PMID 21102408]; TOR1AIP2 (BioGRID) [PMID 19295130]; TP53 (IntAct/BioGRID/HPRD) [PMID 11285227, 22653443, 24725084, 35831314]; TPR (BioGRID) [PMID 35831314]; TRIM67 (BioGRID) [PMID 36215168]; TUBA1C (BioGRID) [PMID 35831314]; TUBB3 (BioGRID) [PMID 35831314]; UBA52 (DIP) [PMID 23314863]; UBB (DIP) [PMID 23314863]; UBC (DIP/BioGRID) [PMID 16196087, 23314863]; UBE2M (IntAct/BioGRID) [PMID 28514442, 28581483, 33961781]; UBQLN1 (BioGRID) [PMID 26871637]; USHBP1 (IntAct/BioGRID/HPRD) [PMID 16189514, 25416956, 26871637]; USP9X (BioGRID) [PMID 35831314]; USP9Y (IntAct) [PMID 19214193]; VIRMA (BioGRID) [PMID 29507755]; WDR6 (BioGRID) [PMID 35831314]; WDR77 (BioGRID) [PMID 22863883]; WRAP73 (IntAct/BioGRID) [PMID 17353931].
COPS4 interacts with YWHAQ (BioGRID) [PMID 15161933]; YWHAZ (IntAct) [PMID 15161933]; ZNF326 (BioGRID) [PMID 35831314]; ZRANB1 (BioGRID) [PMID 35944360].
COPS4 is affected by zinc(2+) (IntAct) [PMID 14681455].
COPS4 is in a complex with COPS2 (IntAct/CORUM) [PMID 9535219, 11285227, 12732143, 14681455]; COPS3 (IntAct/CORUM) [PMID 9535219, 11285227, 12732143, 14681455]; COPS5 (IntAct/CORUM) [PMID 9535219, 11285227, 12732143, 14681455]; COPS6 (IntAct/CORUM) [PMID 9535219, 11285227, 12732143, 14681455]; COPS7A (IntAct/CORUM) [PMID 9535219, 11285227, 12732143, 14681455]; COPS7B (IntAct) [PMID 14681455]; COPS8 (IntAct/CORUM) [PMID 9535219, 11285227, 12732143, 14681455]; CUL4A (CORUM) [PMID 12732143]; DDB1 (CORUM) [PMID 12732143]; DDB2 (CORUM) [PMID 12732143]; ERCC8 (CORUM) [PMID 12732143]; GPS1 (IntAct/CORUM) [PMID 9535219, 11285227, 12732143, 14681455]; POLR2A (CORUM) [PMID 12732143]; RBX1 (CORUM) [PMID 12732143]; TP53 (CORUM) [PMID 11285227].